Organism: Homo sapiens
Source: Harmonizome dataset Pathway Commons Protein-Protein Interactions
Set type: interacting protein
Association: protein-protein associations from low-throughput or high-throughput protein-protein interaction data
Measurement: association by data aggregation

Genes (1):
MTAP

Gene list: LYRM1
LYR motif containing 1. The protein encoded by this gene belongs to the mitochondrial leucine/tyrosine/arginine motif family of proteins. Proteins of this family are short polypeptides that contain a leucine/tyrosine/arginine motif near the N-terminus. This gene is widely expressed with high levels in omental adipose tissue of obese individuals. In adipose tissue, the protein is localized to the nucleus where it promotes preadipocyte proliferation and lowers the rate of apoptosis to regulate adipose tissue homeostasis. Overexpression of this gene in adipocytes causes abnormal mitochondrial morphology and mitochondrial dysfunction. Alternative splicing results in multiple transcript variants. [provided by RefSeq, Nov 2014] (NCBI Entrez Gene Database, 57149)
Link: http://www.ncbi.nlm.nih.gov/gene/57149
